Organism: Homo sapiens
Source: miEAA, miRWalk GO mature

microRNAs (106):
hsa-let-7b-5p, hsa-let-7c-5p, hsa-miR-1-3p, hsa-miR-100-5p, hsa-miR-106b-3p, hsa-miR-10a-5p, hsa-miR-10b-5p, hsa-miR-1180-3p, hsa-miR-122-5p, hsa-miR-1226-3p, hsa-miR-1229-3p, hsa-miR-124-3p, hsa-miR-125a-5p, hsa-miR-125b-5p, hsa-miR-1260b, hsa-miR-128-3p, hsa-miR-1296-5p, hsa-miR-1301-3p, hsa-miR-130b-5p, hsa-miR-133a-3p, hsa-miR-133b, hsa-miR-143-3p, hsa-miR-148b-3p, hsa-miR-149-5p, hsa-miR-155-5p,
hsa-miR-15a-5p, hsa-miR-16-5p, hsa-miR-17-3p, hsa-miR-17-5p, hsa-miR-181a-5p, hsa-miR-181d-5p, hsa-miR-185-5p, hsa-miR-186-3p, hsa-miR-186-5p, hsa-miR-18a-3p, hsa-miR-191-5p, hsa-miR-193b-3p, hsa-miR-195-5p, hsa-miR-196a-5p, hsa-miR-196b-5p, hsa-miR-197-3p, hsa-miR-204-5p, hsa-miR-20a-3p, hsa-miR-20a-5p, hsa-miR-21-5p, hsa-miR-22-3p, hsa-miR-221-3p, hsa-miR-222-3p, hsa-miR-23a-3p, hsa-miR-23b-3p,
hsa-miR-24-3p, hsa-miR-25-3p, hsa-miR-26b-5p, hsa-miR-296-3p, hsa-miR-29b-2-5p, hsa-miR-29c-3p, hsa-miR-30a-5p, hsa-miR-30c-5p, hsa-miR-3177-3p, hsa-miR-3187-3p, hsa-miR-320a-3p, hsa-miR-320b, hsa-miR-320c, hsa-miR-324-3p, hsa-miR-324-5p, hsa-miR-326, hsa-miR-328-3p, hsa-miR-330-3p, hsa-miR-330-5p, hsa-miR-331-3p, hsa-miR-335-5p, hsa-miR-33a-5p, hsa-miR-340-3p, hsa-miR-342-5p, hsa-miR-346,
hsa-miR-34a-5p, hsa-miR-361-5p, hsa-miR-375-3p, hsa-miR-378a-3p, hsa-miR-423-3p, hsa-miR-423-5p, hsa-miR-455-3p, hsa-miR-484, hsa-miR-501-5p, hsa-miR-520a-3p, hsa-miR-520b-3p, hsa-miR-520e-3p, hsa-miR-589-5p, hsa-miR-615-3p, hsa-miR-644a, hsa-miR-671-5p, hsa-miR-744-5p, hsa-miR-760, hsa-miR-766-3p, hsa-miR-769-3p, hsa-miR-769-5p, hsa-miR-877-3p, hsa-miR-92a-3p, hsa-miR-92b-3p, hsa-miR-92b-5p,
hsa-miR-93-3p, hsa-miR-93-5p, hsa-miR-935, hsa-miR-96-5p, hsa-miR-98-5p, hsa-miR-99b-5p

microRNA set: GO0006096 glycolysis
